Gene list: LINC complex, S-phase
Species: Homo sapiens
Database: Harmonizome dataset CORUM Protein Complexes
Link: http://mips.helmholtz-muenchen.de/genre/proj/corum/complexdetails.html?id=5589
Set type: protein complex
Association: protein-protein complex associations from curated complexes
Measurement: association by literature curation

Genes (7):
RBBP4, LIN54, RBL1, MYBL2, LIN52, LIN37, LIN9
